GO term: Y-form DNA binding
Species: Candida parapsilosis CDC317
Database: Gene Ontology annotations
Description: Binding to a DNA segment shaped like a Y. This shape occurs when DNA contains a region of paired double-stranded DNA on one end and a region of unpaired DNA strands on the opposite end.
Identifier: GO:0000403
Synonyms: splayed Y-form DNA binding
Parent terms: is a DNA secondary structure binding
Aspect: molecular function
Evidence codes: IEA electronic annotation

Genes annotated directly (1):
- YBL053 (Ybl053p): enables, IEA
